# hyaline cartilage

Organism: Mus musculus
Source: Alliance of Genome Resources curated wild-type expression
Aspect: anatomical structure

Genes expressed here (2):
- Ndrg2 (N-myc downstream regulated gene 2): (TS28, immunohistochemistry) PMID:16520977
- Pdgfa (platelet derived growth factor, alpha): (TS28, knock-in reporter) PMID:25166724

Identifier: EMAPA:35414
Parent terms: is a cartilage
